Organism: Homo sapiens
Source: Enrichr library PFOCR Pathways 2023
Set type: genes read from a pathway figure of a published paper
Resource: https://pfocr.wikipathways.org/

Genes (9):
ATG10 ATG12 ATG3 ATG5 ATG7 RHEB TSC1 TSC2 ULK1

Gene set: PMC3729625 F2
Study: PMC3729625
